Set: MAPK10 human kinase ARCHS4 coexpression
Species: Homo sapiens
Database: Enrichr library ARCHS4 Kinases Coexp
Set type: genes whose expression correlates most with the named gene across public RNA-seq samples
Resource: http://amp.pharm.mssm.edu/archs4

Genes (299):
ST8SIA3, DLGAP1, WASF1, ATP1A3, DPYSL5, NOL4, SLC1A2, SRGAP3, CDK5R1, DCLK1, SYT1, UNC13A, TSPYL4, PFN2, KIF3A, SERINC1, TMOD2, WDR47, CLIP3, RAB3A, GET1, GDAP1L1, APLP1, DIRAS2, ATP6V0A1,
NDRG4, ANKRD46, SCHIP1, ARNT2, FAIM2, AK5, SCN1A, USP11, CTNND2, TMEM35A, KCNC2, ATP6V1G2, RIMS3, TUBA1A, PPFIA2, ACSL6, BSCL2, TTC3, MAP1B, VSNL1, KIDINS220, SYT16, MYEF2, STOX2, ELAVL2,
FRRS1L, SHC3, KIF5C, KLC1, APC, PPP1R1C, ZNF365, TUBB3, SLC4A10, GNG2, NLGN3, RASGRF1, ADGRB3, TRIM2, RAB3C, GNG3, GRIA4, CHN1, DYNC1I1, BEX1, NGRN, NAP1L3, DGKB, FXYD6, LONRF2,
MAGI2, ATL1, ENC1, SYP, PNMA1, TTLL7, PJA2, TRIM36, APBA2, KIF3C, SNTG1, KCNH1, SANBR, CCDC88A, PPP2R2B, SLC6A17, CORO2B, BSN, FAM131B, SCN3B, JPH4, CAMK2A, HECTD2, FNBP1L, KIF5A,
LRP1B, CNKSR2, CHRM1, NCAM1, DNM3, KIAA1549L, ATRNL1, MYT1L, SYNJ1, KIF1B, CNTN1, PPP1R9A, DCLK2, CRMP1, ATAT1, NFASC, SYT11, REEP1, GRIA2, LRRC70, WDR17, SV2A, DPP10, CAMTA1, C18orf32,
MAPK8IP2, HPCAL4, NAPB, ASTN1, TRO, ATP2B2, NRXN3, MAPRE3, RBFOX2, NREP, APBB1, BEX4, NCDN, B3GAT1, ATCAY, MLLT11, CAMK2B, SLC22A17, SCN8A, DNAJC6, SGIP1, RUFY3, UNC80, LSAMP, SNAP25,
RUNDC3A, CALM1, KIF1A, KCNA2, NPTXR, RPS6KL1, KCNH3, GABRA1, GRM7, RBFOX1, TMEM59L, PNMA2, NTRK3, PGAP1, TERF2IP, RTN3, SYN1, C14orf132, HSDL1, ANK2, PRRT2, PCSK1N, STXBP5L, UCHL1, INA,
CDH8, CACNG3, SOX11, CELF3, JAKMIP2, TUBB2A, PLCB1, RTN1, SULT4A1, RUFY2, GABRB2, DRP2, MAP1A, SYBU, ANKS1B, ATP2B3, CSRNP3, SEPTIN3, TMEM178B, PSD3, IDS, PPP2R2C, OLFM1, KCNQ2, STXBP1,
CADM3, SCD5, ELAVL4, CADM2, MAGED4B, ADGRL3, RFX3, RALGPS1, SCG3, ADCY1, GRIA3, YWHAQ, ZNF300, KCNA1, GNAO1, KALRN, MAPT, PAAF1, LY6H, LRFN5, APBA1, GRIN2A, ELMOD1, TUBB2B, ENO2,
SCN2A, TMEM130, CACNB4, DCAKD, TAGLN3, ATP9A, B4GAT1, PHYHIPL, DPP6, NALCN, ANK3, ABI2, LRRC7, NRCAM, ACTL6B, KIFAP3, FEZ1, LRRC49, DLG2, GDAP1, NDFIP1, PKIA, DPYSL2, RAB6B, TSPAN7,
RPH3A, TUB, PCDHB2, SNAP91, PREPL, GABRA2, PNMA8A, PTPRN2, FBXL2, PTPRD, SV2B, FUT9, ARHGEF9, JPT1, PAK3, GRM5, BMERB1, SYN2, CHL1, SLC12A5, PCLO, NOS1AP, DNM1, CTNNA2, NMNAT2,
AKAP6, NOVA1, STMN1, SVOP, NSG2, FZD3, RP3-403A15.5, VAMP2, SCN2B, DOCK3, CLVS2, GABBR1, ZC2HC1A, KASH5, ATP6V0E2, TAC4, SLITRK1, NAP1L5, OPCML, SCN3A, GSTA4, ITSN1, FAXC, CXADR
